Organism: Homo sapiens
Source: Probes & Drugs

Targets (4):
- CASP1 (caspase 1): biochemical pActivity 5.22
- CASP3 (caspase 3): biochemical pActivity 7.94
- CASP7 (caspase 7): biochemical pActivity 6.57
- CASP8 (caspase 8): biochemical pActivity 5.48

Compound: PD081109
